Fbxo43
Mus musculus, miEAA, miRTarBase mature

microRNAs (11):
mmu-miR-804 mmu-miR-1195 mmu-miR-1946a mmu-miR-709 mmu-miR-665-3p mmu-miR-298-5p mmu-miR-5135 mmu-miR-876-5p mmu-miR-706 mmu-miR-3089-5p mmu-miR-546
